Set: Juvenile myoclonic epilepsy
Species: Homo sapiens
Database: Enrichr library Rare Diseases AutoRIF Gene Lists
Set type: genes associated with a disease
Resource: https://amp.pharm.mssm.edu/geneshot/

Genes (211):
BACE1, ARC, VCP, GABRB3, WNT8A, BGN, GABRA5, ACD, SCN2A, COIL, MVP, CILK1, KCNQ3, SELL, HLA-DRB1, CHRM3, CSTB, CCS, DRC5, ERG, PAX6, NODAL, CLCN2, CA1, CHRNA4,
DTNB, NRP2, GRM4, ATP13A2, SRI, BDNF, SIRPA, CLN5, CLN8, HLA-A, NEDD4L, POLE, SCN8A, PPP2R5D, NEDD4, MCM3, NAV1, C4B, TPP1, KCNN3, SCN1B, AFP, NPL, GABRA4, CACNA1H,
KCNA6, EPM2A, AIP, BORA, LGI2, SLC25A27, NTS, KARS1, IL17F, KCNJ3, MARCO, CACNB4, KCNJ6, HCN2, HLA-DQB1, GLRA1, ALDH5A1, TAP1, MEP1A, PFKL, NME7, ABCG2, VRK2, NHLRC1, DNAJC5,
ADAMTS4, PPT1, HLA-B, EOMES, MTHFR, YWHAH, BABAM2, PER3, CPA6, GK, SLC2A1, GRIK2, WNT1, DNPEP, ME2, PNPO, RAB36, CLC, CLIC5, SCN2B, PKHD1, CACNA1E, GABRB2, MAK, FARS2,
CAV3, HLA-DQA1, GDA, SPN, SV2A, GRN, MAL, ANAPC1, CMKLR2, GABRR2, TNS1, EDN1, CAD, SLC4A3, HLA-F, PRKN, TLE5, INS, SST, EFHC1, CLN3, EFHC2, MX2, NPY, JRK,
COL18A1, NPS, CHD2, SCN1A, PAQR8, LGI1, GSTA3, GABBR1, KCTD7, PER2, ADA, TNR, FBXO9, SLC6A4, ARX, LRP5L, HAL, CHRNB3, CTSD, SLC12A6, KCNA1, ABCB1, MAP2, CLN6, CA2,
CAV2, CHRNA7, TAC1, GSTA4, TFAP2B, MFSD8, NUCLEOLIN, BRD2, PAX3, ZEB2, SCD, GABRA6, CACNA1G, HLA-C, TNFRSF21, NEGR1, CHRFAM7A, GABRA1, KCNQ2, GABRG2, TRPM2, CASR, GCLC, ADORA1, HCN1,
BAD, SLC23A3, ASAH1, FOS, KCNE4, GABRD, RHAG, CACNA1A, LGI4, SRPX2, CHGA, LRRC1, KCNJ10, MSN, SCT, MECP2, GAL, SYVN1, DIRAS1, TRIO, HP, SMS, SLC11A1, CENPB, SCN3A,
HTT, RHO, MCC, KCNMA1, ELP4, CTSF, DNMT1, CTSA, EPM2AIP1, CPE, GRID2
